mmu-miR-465b-3p
Mus musculus, DIANA-TarBase v9

Targets supported by HITS-CLIP (3):
- Tes (testin LIM domain protein)
- Suz12 (SUZ12 polycomb repressive complex 2 subunit)
- Tcof1 (treacle ribosome biogenesis factor 1)
